Disease: functional diarrhea
Species: Homo sapiens
Database: Alliance of Genome Resources disease annotations
Identifier: DOID:11371
Synonyms: functional diarrhoea
Parent terms: is a diarrhea; is a colonic disease
Evidence codes: IEA electronic annotation

Associated genes (1):
- FOS (Fos proto-oncogene, AP-1 transcription factor subunit): marker via orthology, IEA based on Fos (Rno)
